response to tnf antagonist treatment
Homo sapiens, Harmonizome dataset GAD Gene-Disease Associations

disease cluster belonging to disease group pharmacogenomic (Genetic Association Database)

Set type: disease
Association: gene-disease associations curated from genetic association studies
Measurement: genetic association by data aggregation from genome-wide association and other genetic association studies

Genes (8):
- IFNK (interferon kappa)
- CST5 (cystatin D)
- PON1 (paraoxonase 1)
- CERS6 (ceramide synthase 6)
- ARAP2 (ArfGAP with RhoGAP domain, ankyrin repeat and PH domain 2)
- LMO4 (LIM domain only 4)
- MAFB (MAF bZIP transcription factor B)
- QKI (QKI, KH domain containing RNA binding)
